microRNA set: ESPL1
Species: Homo sapiens
Database: miEAA, miRTarBase mature

microRNAs (34):
hsa-let-7a-5p, hsa-let-7b-5p, hsa-let-7c-5p, hsa-let-7d-5p, hsa-let-7e-5p, hsa-let-7f-5p, hsa-let-7g-5p, hsa-let-7i-5p, hsa-miR-10a-5p, hsa-miR-1287-3p, hsa-miR-149-5p, hsa-miR-193b-3p, hsa-miR-196a-5p, hsa-miR-210-3p, hsa-miR-2467-5p, hsa-miR-3188, hsa-miR-3689d, hsa-miR-3927-3p, hsa-miR-3975, hsa-miR-432-5p, hsa-miR-4443, hsa-miR-4458, hsa-miR-4500, hsa-miR-4650-3p, hsa-miR-4773,
hsa-miR-485-5p, hsa-miR-615-3p, hsa-miR-6515-5p, hsa-miR-6813-3p, hsa-miR-6815-3p, hsa-miR-6831-5p, hsa-miR-6851-5p, hsa-miR-6884-5p, hsa-miR-98-5p
